Organism: Homo sapiens
Source: Enrichr library Jensen TISSUES
Set type: genes or proteins expressed in a tissue or cell type
Resource: http://tissues.jensenlab.org/

Genes (11):
- UXS1 (UDP-glucuronate decarboxylase 1)
- TRPC4AP (transient receptor potential cation channel subfamily C member 4 associated protein)
- ASPG (asparaginase)
- YTHDC1 (YTH N6-methyladenosine RNA binding protein C1)
- ESYT1 (extended synaptotagmin 1)
- CNGB1 (cyclic nucleotide gated channel subunit beta 1)
- SNU13 (small nuclear ribonucleoprotein 13)
- TRD-GTC9
- LRTOMT (leucine rich transmembrane and O-methyltransferase domain containing)
- HIP1 (huntingtin interacting protein 1)
- SRSF10 (serine and arginine rich splicing factor 10)

Gene set: Cambium
